# ZNF462 (zinc finger protein 462)

Organism: Homo sapiens
Source: ChEA3 tissue library, colon
Content: genes co-expressed with the factor in samples of this tissue

Co-expressed genes (300):
CH17-472G23.4, CHD9, TULP4, TAOK1, ASH1L, NCOR1, BAZ2B, MYO9A, INO80D, KMT2C, KAT6B, VPS13D, ZNF460, ZNF808, TAF1, AKAP9, BRD10, TNRC6B, BPTF, ANO5, CDC42BPA, BIRC6, USF3, NBPF1, SYNE2,
HERC1, BLTP1, SETD2, ANK3, LINC01347, DIAPH2, KIF27, DOCK1, ZNF608, TMF1, RC3H1, SMG1P4, SYNJ2BP, NIPBL, RALGAPA1, ZC3H6, BOD1L1, NBPF14, PLCE1, MACF1, DMXL1, RP11-526A4.1, NRIP1, KIF1B, ASXL3,
GOLGA4, KMT2A, DMXL2, FKBP4P1, EEA1, WDFY3, HMBOX1, WDR7, MAGI3, FRYL, TRIO, CACNB2, UBN2, ZNF91, ROCK1, GAN, RP11-274B21.1, HAPSTR1, RREB1, AKAP13, SMG1, RP11-1277A3.2, PCLO, FMN1, ARID2,
TLN2, ALMS1, EXPH5, LCOR, UBE2Q2P2, EIF4ENIF1, GUSBP2, LIMD1, PPP2R3A, PRR14L, PARGP1, MLYCD, PGGT1B, ZNF701, CHD7, SPDYE5, SUZ12P1, ZNF782, BEND7, HERC2, ZNF652, PLEKHM3, DNAJC13, EVI5, SCAF11,
PARG, NSD3, ZC3H12B, ANKRD20A4P, ANKRD17, NUDT3, CASP8AP2, PBRM1, CEP350, LCORL, PLA2R1, RAD50, CPLANE1, LRIG2, SLC71A3P, NBPF12, RP11-252A24.2, CRYBG3, SMG1P7, PDPK2P, SMG1P6, ZNF518A, ARHGAP42, VPS13C, ZBED6,
FDPSP7, STXBP5, RSF1, NOTCH2NLA, HECTD4, PURA, GOLM2, AP000350.6, SCAPER, ANKRD20A1, SACK1B, SBF2, PARD3B, KMT2E, ERCC6L2, PHF3, SPDYE1, ZNF407, CCDC171, NBPF10, ANKHD1, RP11-458D21.5, FOXN3, DYNC1H1, GUSBP9,
ENPP7P10, TRIP11, RP3-472M2.2, DICER1, ANKRD12, ZSCAN12, ARHGAP5, RP11-1396O13.1, PRRC2C, NF1, BCLAF3, UBR2, PSD3, NCOA2, ACVR2A, ARFGEF1, EIF4G3, RP11-726G1.1, ZNF442, CTTNBP2NL, DOCK5, PPARGC1B, SPG11, ARHGEF12, ZFYVE26,
MTRNR2L12, SCAF8, UHRF2P1, SHANK2, GS1-114I9.3, SON, VWA8, NDUFS1, BDP1, PPP1R9A, MGA, PATJ, PDXDC2P, TTBK2, USP34, PFN1P2, RP11-631M6.3, CTC-527H23.1, NBPF19, GCC2, BRWD3, RSU1P3, LDHAL6B, BMS1P2, ZKSCAN1,
RAD54L2, LARGE1, DNM1P51, UBR4, RP11-1280N14.3, ZMYM4, SEMA5A, HELZ, LDHAL6FP, PLCH1, ZNF718, INSR, LPP, BRAF, SNX18P3, VCPIP1, NUTM2B, VDAC1P8, NUMA1, SMG1P5, KIAA1614, GTF2IP12, SIPA1L2, RP11-33B1.1, ZNF417,
BMS1P4, TAB3, PCM1, KDM4A, APC, PRELID2, PTEN, IFNK, CCSER1, KAT6A, AC096949.1, RP11-1023L17.1, KDM5A, ZNF605, HIPK2, PTPRK, AF131215.1, AFF4, RP11-755J8.1, ATF7IP, ARID1B, DCP1A, RIC1, SPTBN1, CTB-20D2.1,
DSP, RP11-317B17.4, SPECC1L-ADORA2A, CHD6, NHLRC2, USP54, RP11-162G10.1, UBE3A, NBEAL1, IFT38, DPY19L2P2, GOLGB1, ZNF780B, GAREM1, CCDC150P1, SATB2, SMC5, ZNF587B, PEAK1, DIS3L2, SIAH1, AMZ1, LRRTM2, XYLT1, SHROOM3,
CSPG4P11, EPB41L5, OR7E13P, AFDN, LRP6, R3HDM2, DLG1, BRI3BP, RBFOX1, ROCK2, TOGARAM1, GUSBP1, LRRC37BP1, BRWD1, OTUD7B, ZFC3H1, PTPRG, OR7E126P, TTC3, KTN1, ARK2N, AF011889.5, YLPM1, CERS6, EXOC6B
